wasf2
Homo sapiens, Harmonizome dataset GeneRIF Biological Term Annotations

WAS protein family, member 2. This gene encodes a member of the Wiskott-Aldrich syndrome protein family. The gene product is a protein that forms a multiprotein complex that links receptor kinases and actin. Binding to actin occurs through a C-terminal verprolin homology domain in all family members. The multiprotein complex serves to tranduce signals that involve changes in cell shape, motility or function. The published map location (PMID:10381382) has been changed based on recent genomic sequence comparisons, which indicate that the expressed gene is located on chromosome 1, and a pseudogene may be located on chromosome X. Two transcript variants encoding different isoforms have been found for this gene. [provided by RefSeq, Jan 2011] (NCBI Entrez Gene Database, 10163)

Set type: biological term
Association: gene-biological term associations from literature-supported statements describing functions of genes
Measurement: association by literature curation

Genes (4):
- PAK1 (p21 (RAC1) activated kinase 1)
- WASF2 (WASP family member 2)
- MIR146A (microRNA 146a)
- PTH (parathyroid hormone)
